Gene list: Metabolism Of Amine-Derived Hormones R-HSA-209776
Species: Homo sapiens
Database: Enrichr library Reactome 2022
Set type: genes taking part in a curated pathway
Resource: https://reactome.org/download-data

Genes (18):
DUOX1, IYD, TPO, TSHB, SLC5A5, TPH2, AANAT, TPH1, DIDO1, DUOX2, TH, DIO2, DDC, ASMT, CHGA, PEMT, DIO3, DBH
